abnormal optic disc morphology
Mus musculus (genes given as human orthologs), Harmonizome dataset MPO Gene-Phenotype Associations

any structural anomaly of the area in the retina where all of the axons of the ganglion cells exit the retina to form the optic nerve (Mammalian Phenotype Ontology, MP_0008259)

Link: http://www.informatics.jax.org/searches/Phat.cgi?id=MP:0008259
Set type: phenotype
Association: gene-phenotype associations from phenotyping studies of knockout mice
Measurement: association by various assays depending on phenotype

Genes (10):
DNASE1L2, FGF10, FKRP, GDF6, MTERF4, PAX2, PDE6B, RXRA, SIRT1, TFB1M
